decreased alveolar lamellar body number
Mus musculus (genes given as human orthologs), Harmonizome dataset MPO Gene-Phenotype Associations

reduced number of the specialized secretory organelles found in the cytoplasm of type II pneumocytes and involved in the synthesis, secretion, and reutilization of pulmonary surfactant (Mammalian Phenotype Ontology, MP_0010890)

Link: http://www.informatics.jax.org/searches/Phat.cgi?id=MP:0010890
Set type: phenotype
Association: gene-phenotype associations from phenotyping studies of knockout mice
Measurement: association by various assays depending on phenotype

Genes (8):
- HSD11B1 (hydroxysteroid 11-beta dehydrogenase 1)
- ABCA3 (ATP binding cassette subfamily A member 3)
- NDST1 (N-deacetylase and N-sulfotransferase 1)
- FSTL1 (follistatin like 1)
- TMEM38B (transmembrane protein 38B)
- LHX4 (LIM homeobox 4)
- EGFR (epidermal growth factor receptor)
- PTHLH (parathyroid hormone like hormone)
